Relations of Homo sapiens UBIAD1 in curated interaction databases, through Pathway Commons

UBIAD1 interacts with ADD1 (IntAct/BioGRID) [PMID 26496610]; AHNAK2 (IntAct/BioGRID) [PMID 32296183]; ARF6 (BioGRID) [PMID 34079125]; ASGR2 (IntAct/BioGRID) [PMID 32296183]; ATP2A1 (BioGRID) [PMID 34079125]; B3GAT1 (BioGRID) [PMID 34079125]; BCAP31 (BioGRID) [PMID 34079125]; BET1 (IntAct/BioGRID) [PMID 29568061]; BIK (IntAct/BioGRID) [PMID 32296183]; CCNF (BioGRID) [PMID 36114006]; CD33 (IntAct/BioGRID) [PMID 32296183]; CD53 (IntAct/BioGRID) [PMID 32296183]; CD79A (IntAct/BioGRID) [PMID 32296183]; CLDN7 (IntAct/BioGRID) [PMID 32296183]; CPLX4 (IntAct/BioGRID) [PMID 32296183]; CRB3 (IntAct/BioGRID) [PMID 32296183]; CREB3L1 (IntAct/BioGRID) [PMID 32296183]; CYB5R3 (IntAct/BioGRID) [PMID 32296183]; EBP (IntAct/BioGRID) [PMID 32296183]; ELOVL5 (BioGRID) [PMID 34079125]; EMD (BioGRID) [PMID 34079125]; EPHA8 (IntAct/BioGRID) [PMID 35384245]; ERGIC1 (BioGRID) [PMID 34079125]; ERGIC2 (BioGRID) [PMID 34079125]; ERGIC3 (IntAct/BioGRID) [PMID 32296183].
UBIAD1 interacts with EVI2A (IntAct/BioGRID) [PMID 32296183]; EVI2B (IntAct/BioGRID) [PMID 32296183]; FAM209A (IntAct/BioGRID) [PMID 32296183]; FCER1G (BioGRID) [PMID 32296183]; FKBP7 (IntAct/BioGRID) [PMID 32296183]; FNDC9 (IntAct/BioGRID) [PMID 32296183]; GJA1 (BioGRID) [PMID 34079125]; GJD3 (BioGRID) [PMID 34079125]; GOLGA1 (BioGRID) [PMID 34079125]; GORASP2 (BioGRID) [PMID 35271311]; GPR152 (IntAct/BioGRID) [PMID 32296183]; HIBADH (IntAct/BioGRID) [PMID 32296183]; HMGCR (IntAct/BioGRID) [PMID 23169578, 33961781]; HRAS (IntAct/BioGRID) [PMID 30518913, 30639242]; HSD17B11 (BioGRID) [PMID 34079125]; HSD3B7 (BioGRID) [PMID 34079125]; KCNJ6 (IntAct/BioGRID) [PMID 32296183]; KRAS (IntAct/BioGRID) [PMID 30194290, 30639242, 34079125]; LAMP1 (IntAct/BioGRID) [PMID 29568061, 34079125]; LAMP2 (BioGRID) [PMID 34079125]; LAMP3 (BioGRID) [PMID 34079125]; LAMTOR1 (BioGRID) [PMID 34079125]; LHFPL5 (IntAct/BioGRID) [PMID 32296183]; LMAN1 (BioGRID) [PMID 34079125]; LMBR1L (BioGRID) [PMID 31073040].
UBIAD1 interacts with MARCKS (BioGRID) [PMID 34079125]; MGST3 (IntAct/BioGRID) [PMID 32296183]; MRM3 (IntAct/BioGRID) [PMID 32296183]; NCAPH2 (IntAct/BioGRID) [PMID 32296183]; NRAS (IntAct/BioGRID) [PMID 30194290, 30639242]; NTRK1 (IntAct/BioGRID) [PMID 35384245]; NTRK2 (IntAct/BioGRID) [PMID 35384245]; NUP155 (BioGRID) [PMID 34079125]; OCLN (BioGRID) [PMID 34079125]; PANX1 (BioGRID) [PMID 34079125]; PHACTR3 (IntAct/BioGRID) [PMID 32296183]; PIGP (IntAct/BioGRID) [PMID 32296183]; PXMP2 (BioGRID) [PMID 34079125]; RAB11A (BioGRID) [PMID 34079125]; RAB2A (BioGRID) [PMID 34079125]; RAB35 (BioGRID) [PMID 34079125]; RAB3B (BioGRID) [PMID 34079125]; RAB4A (BioGRID) [PMID 34079125]; RAB5A (BioGRID) [PMID 34079125]; RAB5C (BioGRID) [PMID 34079125]; RAB9A (IntAct/BioGRID) [PMID 29568061, 34079125]; REEP4 (IntAct/BioGRID) [PMID 32296183]; RETREG3 (IntAct/BioGRID) [PMID 32296183]; RHOA (BioGRID) [PMID 31871319]; RHOB (BioGRID) [PMID 34079125].
UBIAD1 interacts with RHOC (BioGRID) [PMID 31871319]; RHOG (BioGRID) [PMID 31871319]; RIOK3 (BioGRID) [PMID 35271311]; RNF4 (BioGRID) [PMID 29180619]; RPN1 (BioGRID) [PMID 34079125]; RPN2 (BioGRID) [PMID 34079125]; SAR1A (IntAct/BioGRID) [PMID 32296183]; SCN3B (IntAct/BioGRID) [PMID 32296183]; SEC62 (BioGRID) [PMID 34079125]; SLC7A14 (IntAct/BioGRID) [PMID 32296183]; SOAT1 (IntAct/BioGRID) [PMID 23169578]; SSR1 (BioGRID) [PMID 34079125]; ST7 (BioGRID) [PMID 29395067]; STX4 (BioGRID) [PMID 34079125]; STX6 (BioGRID) [PMID 34079125]; STX7 (BioGRID) [PMID 34079125]; STYK1 (IntAct/BioGRID) [PMID 35384245]; SYT1 (IntAct/BioGRID) [PMID 32296183]; TGOLN2 (IntAct/BioGRID) [PMID 29568061, 35696571]; TMED10 (BioGRID) [PMID 35271311]; TMEFF2 (IntAct/BioGRID) [PMID 32296183]; TMEM139 (IntAct/BioGRID) [PMID 32296183]; TMEM14B (IntAct/BioGRID) [PMID 32296183]; TMEM17 (IntAct/BioGRID) [PMID 26638075]; TMEM216 (IntAct/BioGRID) [PMID 26638075].
UBIAD1 interacts with TMT1A (BioGRID) [PMID 34079125]; VEGFA (IntAct/BioGRID) [PMID 23169578]; ZFPL1 (BioGRID) [PMID 34079125]; ZRANB1 (BioGRID) [PMID 35944360].